microRNA set: chaperonin-containing T-complex
Species: Homo sapiens
Database: miEAA, miRPathDB GO Cellular component mature

microRNAs (3):
hsa-miR-151a-5p, hsa-miR-186-5p, hsa-miR-615-3p
